# DNA strand elongation involved in DNA replication

Organism: Bos taurus
Source: Gene Ontology annotations
Aspect: biological process
Evidence codes: IBA biological aspect of ancestor; IEA electronic annotation

The process in which an existing DNA strand is extended by activities including the addition of nucleotides to the 3' end of the strand, complementary to an existing template, as part of DNA replication.

Genes annotated directly (1):
- RFC3 (replication factor C subunit 3): involved in, IEA

Genes annotated directly: involved in, IBA (4):
- MCM3 (minichromosome maintenance complex component 3)
- MCM7 (minichromosome maintenance complex component 7)
- POLD2 (DNA polymerase delta 2, accessory subunit)
- POLD3 (DNA polymerase delta 3, accessory subunit)

Further genes annotated to more specific terms (5):
- LIG1 (DNA ligase 1)
- DNA2 (DNA replication helicase/nuclease 2)
- PCNA (proliferating cell nuclear antigen)
- POLE3 (DNA polymerase epsilon 3, accessory subunit)
- GINS1 (GINS complex subunit 1)

Identifier: GO:0006271
Synonyms: DNA replication elongation
Parent terms: is a DNA strand elongation; part of DNA-templated DNA replication
Child terms with annotated genes: leading strand elongation (2); lagging strand elongation (2); DNA strand elongation involved in cell cycle DNA replication (1)
